# NONHSAG043283

Organism: Homo sapiens
Source: miEAA, NPInter mature

microRNAs (15):
- hsa-miR-497-3p
- hsa-miR-199b-5p
- hsa-miR-199a-5p
- hsa-miR-186-3p
- hsa-miR-15b-5p
- hsa-miR-16-1-3p
- hsa-miR-503-3p
- hsa-miR-103a-2-5p
- hsa-miR-185-3p
- hsa-miR-4644
- hsa-miR-4306
- hsa-miR-424-5p
- hsa-miR-195-3p
- hsa-miR-3129-5p
- hsa-miR-340-5p
